Organism: Homo sapiens
Source: ChEA3 tissue library, prostate
Content: genes co-expressed with the factor in samples of this tissue

Co-expressed genes (300):
ZFP36L2, FGFR2, HOXD10, CLXN, NACAD, MCC, IRF2, ZNF853, CPA6, KANK1, KCNAB1, PDLIM4, KLF7, INPP5D, GJA1, EPAS1, RNF217, ARK2C, PDPN, MTSS1, SERPINB1, PNRC1, HNMT, ECHDC1, ARHGEF3,
MTMR7, LY75, RASSF5, TCF7L1, SATB1, JAZF1, VSNL1, IL17RE, MOB3B, ROR2, TRAF3IP3, CEP162, EDNRA, RARS2, XCL1, FHL2, NRP2, CFH, SERAC1, IL1R2, RNF175, GABRE, PDGFC, HECA, TP63,
ARPC2, RNF149, FBXL7, EOGT, ARHGAP25, GPX3, SERTAD4, MR1, STING1, ZNF655, SH3YL1, SNAI2, ABTB1, HCLS1, VANGL2, STOM, SYTL3, KRT15, AMT, NFE2L2, PLXNA2, LMCD1, RTP4, CD86, PDGFRA,
SYK, DOCK2, NLGN4Y, DHRS3, HOXD11, C6, TIGIT, ZNF638, EVC2, BFSP2, CLIC5, CCNL1, CCDC8, INPP1, FKBP1B, RBMS1, SALL3, LY6G6C, CD8A, PGAP1, DPT, NCF2, IVNS1ABP, FLRT3, AGPAT4,
MAP3K4, KIT, ARHGEF28, TRAF3IP2, RARB, ETS2, RASA2, ARHGAP30, ITGA4, RTEL1P1, MAP3K7CL, GGT6, MDN1, ST3GAL6, SP100, CD8B, ECRG4, GAB1, STOX2, FOXQ1, LRRC1, GP9, TMEM176A, ZFAND2B, CD244,
NPY6RP, S100Z, NAB1, TANK, DSC3, MAP3K7, EYA1, KCTD1, TRIM29, RP9P, REV1, RP11-974F13.1, LPAR6, SLC14A1, RERG, TLR1, RIPPLY2, FBXW7, XCL2, QPCT, PTPRZ1, DYNC2LI1, WWC2, RTP5, DGKA,
PCOLCE2, FAS, GIMAP1, RASGRF2, DRC11, LINC02572, UBA7, FYB1, TENT5A, HACD4, GNLY, CEP68, YTHDC1, LYST, GAL3ST4, RHOQ, ALDH1L1, CX3CR1, CAPG, CPA1, PHF11, HSD11B1, SLC40A1, FRMD4B, AC005682.6,
HNRNPDL, APLF, WIPF1, GZMK, PALLD, NDNF, DUOX1, RP11-168A11.4, ADGRA3, AUTS2, RGS12, GPBAR1, CERS3, GPR171, PELI1, RUNX2, GYPE, ACKR4, CD180, FMNL2, IL7R, PRDM1, TNF, ROBO1, CLIC6,
LCP2, TAGAP, ZNF69, NRROS, IL18RAP, PDLIM1P4, ZNF662, KY, YPEL5, ANKDD1B, PAPOLG, GLI3, BDH2, IFI16, COL27A1, PILRA, CHI3L1, SOX2, CR1L, KLF5, TRANK1, GIMAP8, DCHS2, CD200R1, AHSA2P,
CSTA, HAAO, RSPH4A, FGF17, ISL1, TLR3, EYA2, DST, ENPP6, NMI, PTPRC, KLF3, FGFBP2, RP11-95I19.1, SCUBE3, PROK2, MPZL2, IGHVII-44-3, CYP21A2, CSRP2, ST6GALNAC2, AOPEP, GAPT, CDK6, NAGK,
CRIP3, ZFP36L1, STK32B, GIMAP6, NRG1, USP31, PRRX1, RPL7P9, CDH22, GNRH1, CD8B2, KIAA0408, RP11-379B18.1, GZMA, CHD7, FOXO1, GSTO2, ZAP70, RFTN1, GSTP1, ARAP2, VILL, RIPK3, ABLIM2, ATOH8,
PPWD1, SPON1, BCL2, KDSR, ZNF292, HOXA2, B3GNT5, POU5F1P6, HACD1, EMCN, SACK1B, INKA1, LYLDT1, CD1E, EPB41L4A, LEAP2, KLHL2, RASSF6, ALDH7A1, ATP2B4, CTD-2012J19.2, PRSS42P, ARHGAP23, ARMCX2, TAMM41

Transcription factor: BCL11A (BCL11 transcription factor A)
